# hsa-miR-24-2-5p

Organism: Homo sapiens
Source: DIANA-TarBase v9

Targets supported by HITS-CLIP (190):
COG3, CYRIB, MYOF, RSBN1, WDR26, GIT2, CAND1, ELMO1, PCNP, TADA2A, MYNN, SNX13, SRSF10, CYP51A1, TLE1, FBN2, JADE3, VPS26A, USP47, MLH3, SURF4, UBOX5, ADAMTS2, GMEB1, HUWE1,
PHF13, SLITRK1, SNAP23, RAD23B, AP1G1, ENSG00000269693, LPCAT3, UBE2T, PRKAB2, VPS13A, FCHO2, CCAR1, SEC62, ING4, USP38, NUP160, PABPC1, NAA16, HIPK3, SEC23A, HK1, BAMBI, NANS, SCD5, FAM91A1,
FRYL, IP6K1, ENSG00000267261, PBRM1, RAB6A, PPP1R12A, FSTL1, BTAF1, PDCD4, AVL9, CHD7, FASTKD1, DROSHA, TGIF2, TMEM185A, UACA, ANKHD1-EIF4EBP3, CDT1, ZNF142, STIL, HS2ST1, SH3RF1, SELENBP1, FUZ, OGA,
ERBB4, USP33, CDK2, HNRNPH1, ITSN2, NR2F2, ZBTB10, PXDN, NUP98, ADAM10, CLCN4, FBXO42, EFTUD2, CILK1, ARHGAP5, TBC1D20, PCSK5, CDV3, SLC10A7, CD151, TNFSF10, DVL3, CHMP5, FBXO11, PSMA5,
PARD6B, ENSG00000289027, NEB, GATAD2A, MINK1, RAB5C, NFYA, PICALM, PRKDC, HIPK1, BCL10, ANKHD1, SGMS1, PLB1, DDX17, HNRNPA3, CAPN2, SNX30, SLC5A3, VIRMA, BICC1, UBE2E1, CAP2, ZNF564, RPS6KA3,
PTGES3, GPM6A, PDE7A, PWP1, CNOT9, SLC44A2, NUP214, GGA1, OXR1, EPHA7, DDB1, LARP1, SRGAP2, TMX3, ADNP, CLU, PUM2, MLLT10, OTX1, NUMB, PURA, GNS, KLF9, IRS2, ARID4A,
ROBO1, CSNK1A1, OSBPL8, MYB, NF1, RPL32, FBXO45, SCAF8, MMD, CUL5, TSPAN13, NIPSNAP2, TRAF4, OSBP, ERAP1, KLF6, TMEM245, GORASP2, EPB41L2, PGRMC1, RAB27A, CTDSPL2, PPM1A, NDUFS1, MSL2,
USP34, CNOT6L, DCHS1, TRIP12, MANBA, GRPEL2, TTN, F3, MAGI2, GSK3B, ENAH, HDAC6, GOLM1, BRPF1, MAZ

Targets supported by HITS-CLIP, PAR-CLIP (25):
AFF4, AGO3, ATP2B4, BIRC6, CERS2, CKAP5, CLOCK, CNNM4, E2F3, ERBIN, HCFC1, HNRNPA2B1, KMT2E, MAP4K4, MED13, PHAF1, PKM, PTEN, SET, SLC30A1, SP3, STK38, TM9SF3, TRIR, ZBED6

Targets supported by Luciferase Reporter Assay (1):
- SPRY2 (sprouty RTK signaling antagonist 2)

Targets supported by PAR-CLIP (444):
ABCC3, ABHD13, ABL2, ACACA, ACAD9, ACSL4, ACTMAP, ACTN1, ACTN4, ADAM19, ADAM2, ADAM9, ADARB1, ADGRL1, AEBP2, AFAP1, AGL, AGO2, AGRN, ALDH4A1, ANKRD33B, ANO8, ANP32E, APP, ARHGAP35,
ARHGEF11, ARID1A, ARID4B, ARMH3, ASF1A, ASH1L, ASH2L, ASXL2, ATAD2, ATP1B1, ATP2A2, ATP5F1B, ATP6V0A1, ATP6V1B2, BAG6, BAIAP2L1, BAX, BAZ2A, BBX, BCAR3, BCL9L, BLTP2, BRD4, C11orf24, C1orf115,
C6orf62, C6orf89, CAD, CALM3, CAMSAP2, CANT1, CAP1, CAV1, CBFB, CBX1, CC2D1A, CCDC117, CCM2, CD9, CDC42BPB, CDC42EP3, CDK17, CDK6, CELF6, CELSR2, CENPO, CGN, CHD8, CHEK1, CHORDC1,
CIZ1, CNN2, CNN3, COL6A1, COPZ1, COQ10B, COX10, CPSF6, CREBRF, CRTC2, CTSA, CTTNBP2NL, CYB561A3, CYP26B1, DAG1, DCAF1, DCAF7, DCUN1D1, DDR1, DDX5, DHX30, DHX37, DHX38, DNM1L, DNMBP,
DNTTIP1, DR1, DUSP16, DVL1, DYSF, E2F1, EHMT1, EI24, EIF2AK2, EIF4G2, EMC1, EMSY, EN2, ENSG00000251357, ENSG00000254692, EP300, EPHA6, EPHX1, EPN1, EPS8L2, ERH, ETFA, FADS2, FAM107B, FAM168B,
FAM193A, FIP1L1, FLAD1, FLNA, FLNC, FOSL2, FOXK1, FSCB, FTL, FZR1, GALNT2, GANAB, GAS2L3, GBF1, GIGYF2, GJB3, GLG1, GLIS2, GMPS, GNAS, GOLGA3, GPC1, GRB2, GTF2F1, H1-4,
H2BC5, H3-3B, H3-5, HDAC7, HDLBP, HECTD4, HELZ, HERC2, HIP1, HIPK2, HIVEP1, HNRNPU, HNRNPUL1, HOMEZ, HOXA11, HOXB3, HSDL1, HSP90AA1, HSPA5, HYCC1, IL11, INSR, IQGAP1, IQGAP3, IRS1,
ITGA3, IVD, JARID2, KAT14, KCNJ4, KDELR1, KDM5A, KHDC4, KHDRBS1, KIF3A, KIFC1, KLF10, KLHL20, KMT2A, KMT2D, KPNA1, KPNB1, LAD1, LAMB3, LAMP1, LAMTOR5, LCOR, LETMD1, LIN7C, LMNB1,
LOC112694756, LRCH1, LRRC59, LRRC8A, LUZP1, MAFG, MAGED1, MAP1B, MAP2K4, MAP3K15, MAPRE2, MAX, MBD6, MCMBP, MDM2, MDN1, MED12, MED13L, MEX3C, MGA, MGAT4B, MGST3, MKI67, MLF2, MPV17,
MPZL2, MRPL33, MRPL37, MRPL44, MT-CO1, MTCL1, MTHFD2, MTPN, MYO18A, NAB1, NCOR2, NEO1, NF2, NFAT5, NFE2L2, NIPBL, NOTCH2, NSD1, NSD2, NT5DC2, NUDT3, NUDT4, NUP188, NUP58, NUP88,
NUTF2, OR5D16, ORMDL3, OS9, OSBPL3, P4HB, PAQR4, PCBP1, PCF11, PDIA4, PDXK, PEBP1, PEX26, PFDN6, PFKP, PHF12, PHF21A, PHLDA1, PIGT, PIK3C3, PLAGL2, PLCD3, PLCG1, PLEC, PLK1,
POFUT1, POLR2A, PPARGC1B, PPM1G, PPP1CC, PPP1R9B, PPP2R1A, PPP3R1, PPP4R1, PRAG1, PRDX1, PRIM2, PRODH, PRPF38B, PRPF8, PRPS1, PRRC2B, PSMD2, PTPRF, PUM1, PURB, RAB3B, RAB7A, RAD21, RAD54L2,
RAP1GDS1, RAP2A, RASAL2, RASSF4, RBAK, RBM12, RBM15B, RBM25, REPIN1, RERE, RHOV, RIF1, RIPOR1, RMND5A, RNF13, RNF19A, RNF220, RNF40, RNF44, RNMT, RPA1, RPF1, RPL19, RPRD1B, RPRD2,
RPS4X, RTL8A, RTL8C, SAMD4B, SAXO1, SCAF4, SCD, SCUBE2, SDC4, SDF4, SELENOW, SEPTIN10, SERF2, SERINC3, SERTAD2, SETD1A, SHC1, SIGMAR1, SIPA1L3, SIRT1, SLC12A5, SLC12A6, SLC29A2, SLC2A1, SLC35E1,
SLC50A1, SLC7A1, SLC9A1, SMARCB1, SMARCC2, SMARCD1, SMC6, SMG7, SND1, SNX10, SPAG9, SPATA2, SQLE, SRPK1, SRPK2, SRRM2, SRSF11, SUPT7L, TAF10, TAF5L, TAF9B, TANC2, TCERG1, TCF20, TEAD1,
TECR, TEX261, TFRC, TGM2, TIFA, TINAGL1, TLN1, TM9SF2, TMEM164, TMEM184B, TMEM201, TMEM63A, TNFAIP2, TNPO1, TNPO2, TNRC6A, TNRC6B, TPM4, TRIB3, TRNT1, TSC22D1, TTC28, TUBB, UAP1, UBR4,
UBR5, UFC1, ULK1, UQCRC1, URM1, VIM, VPS36, WARS1, WASHC4, WEE1, WIPF2, WNK1, WWC1, YLPM1, YY1, ZBTB38, ZBTB4, ZBTB41, ZBTB44, ZBTB7A, ZBTB8A, ZC3H15, ZC3H4, ZC3H7B, ZCCHC10,
ZCCHC14, ZDHHC5, ZFAND3, ZFAT, ZFHX3, ZFHX4, ZFYVE26, ZHX1, ZMIZ1, ZNF121, ZNF180, ZNF280B, ZNF426, ZNF609, ZNF701, ZNF778, ZSWIM8, ZYX, ZZZ3

Targets supported by qCLASH (1):
- CCT6A (chaperonin containing TCP1 subunit 6A)
